# NAD+ diphosphatase activity

Organism: Schizosaccharomyces pombe
Source: Gene Ontology annotations
Aspect: molecular function
Evidence codes: IEA electronic annotation; ISO sequence orthology; ISS sequence or structural similarity

Catalysis of the reaction: NAD+ + H2O = AMP + NMN.

Genes annotated directly (1):
- SPOM_SPBC1778.03C (NADH pyrophosphatase): enables, ISO; ISS; IEA

Identifier: GO:0000210
Synonyms: NAD(+) pyrophosphatase activity; NAD+ phosphohydrolase activity; NAD+ pyrophosphatase activity
Parent terms: is a dinucleotide phosphatase activity
